Gene list: regulation of excretion (GO:0044062)
Species: Caenorhabditis elegans
Database: WormEnrichr library GO Biological Process AutoRIF Predicted zscore
Set type: genes predicted for the term from their co-expression with genes already linked to it

Genes (200):
aat-5 abts-3 ace-2 acy-1 acy-3 aex-3 akap-1 ampd-1 atgp-1 bam-2 bar-1 blmp-1 C14A4.12 C26D10.6 C34F6.10 camt-1 cccp-1 cdh-1 ceh-18 cfi-1 ckr-2 clip-1 daf-5 dapk-1 deb-1
dec-7 del-9 dep-1 dgk-1 dgk-5 DH11.5 dlk-1 dmsr-1 dnbp-1 dpf-1 dre-1 dyc-1 eat-6 egl-10 egl-15 egl-19 egl-2 egl-44 egl-8 eps-8 exc-5 F07A11.4 F21D12.3 F28C1.3 F32B5.7
F43B10.1 F46G10.2 F55H12.3 fbl-1 fdgt-1 fln-2 frm-3 fut-8 gap-1 gbb-1 gcy-28 gei-1 gfrl-1 glt-4 gon-1 gpcp-1 gtl-1 hda-4 hlh-30 ifb-1 ifb-2 ifd-1 ifo-1 ifp-1 ilcr-1
inx-1 itx-1 jac-1 jph-1 K05F1.6 K09A9.6 kcc-2 kin-1 kin-2 kin-29 kin-36 klp-4 kvs-5 lec-3 lev-10 lgc-50 lim-9 lin-14 lin-18 lin-2 lin-59 madf-9 math-26 mca-2 mca-3
mct-4 mdt-15 mef-2 mgl-2 mpz-1 mrp-1 ncr-1 ncs-2 ncx-2 nep-11 nep-2 nep-21 nhr-1 nhr-45 nhr-88 nhr-97 nkb-1 nkb-3 nlg-1 nrfl-1 nrx-1 pan-1 par-1 pat-12 pat-2
pde-4 pde-6 pdfr-1 pes-7 pitp-1 plc-1 ptp-1 ptp-3 qui-1 R07E3.1 rga-5 rgs-6 rhgf-1 rig-3 rig-6 rpm-1 rpy-1 rskn-2 saeg-1 sem-4 shn-1 sipa-1 slo-2 sma-9 soc-2
sorb-1 spv-1 srr-4 sup-37 T12A7.2 T13H5.1 T21B6.3 T23F2.2 T28D6.4 tax-6 tmc-1 tmem-24 tom-1 tpa-1 tps-1 trak-1 tub-2 twk-8 uig-1 unc-1 unc-10 unc-103 unc-104 unc-13 unc-14
unc-18 unc-2 unc-36 unc-43 unc-49 unc-53 unc-68 unc-7 unc-70 unc-73 unc-79 unc-80 unc-82 unc-83 unc-9 vab-19 vha-5 wdr-62 xbx-5 xdh-1 Y54F10AM.8 Y64G10A.7 ZC190.4 zfh-2 zoo-1
